Compound: PD232213
Species: Homo sapiens
Database: Probes & Drugs

Targets (13):
- RORC (RAR related orphan receptor C): biochemical pActivity 4.78
- KMT2A (lysine methyltransferase 2A): biochemical pActivity 4.55
- NPC1 (NPC intracellular cholesterol transporter 1): biochemical pActivity 5.4
- MEN1 (menin 1): biochemical pActivity 4.55
- HPGD (15-hydroxyprostaglandin dehydrogenase): biochemical pActivity 4.5
- PHKA2 (phosphorylase kinase regulatory subunit alpha 2): biochemical pActivity 4.6
- FTL (ferritin light chain): biochemical pActivity 4.65
- ALOX12 (arachidonate 12-lipoxygenase, 12S type): biochemical pActivity 4.9
- TP53 (tumor protein p53): biochemical pActivity 6.7
- HSD17B10 (hydroxysteroid 17-beta dehydrogenase 10): biochemical pActivity 4.6
- POLB (DNA polymerase beta): biochemical pActivity 4.4
- MAPT (microtubule associated protein tau): biochemical pActivity 4.75
- ALDH1A1 (aldehyde dehydrogenase 1 family member A1): biochemical pActivity 5.45
